# hereditary ataxia

Organism: Drosophila melanogaster
Source: Alliance of Genome Resources disease annotations
Evidence codes: IEA electronic annotation

A neurodegenerative disease that is characterized by slowly progressive incoordination of gait and often associated with poor coordination of hands, speech, and eye movements.

Associated genes (4):
- Atg5 (Autophagy-related 5): implicated, CEA (Atg5<5cc5>|M{UAS-hATG5.E122D.FLAG}unspecified) PMID:26812546; CEA (Atg5<5cc5>) PMID:26812546 | implicated via orthology, IEA based on ATG5 (Hsa)
- cac (cacophony): implicated, CEA (cac<F>|PBac{GR-R1673P}unspecified) PMID:28742085; CEA (cac<F>|PBac{GR-R1664Q}unspecified) PMID:28742085; CEA (cac<J>|PBac{GR-R1664Q}unspecified) PMID:28742085; 1 more
- CG3107 (uncharacterized protein): implicated via orthology, IEA based on CYM1 (Sce)
- yata (yata): implicated via orthology, IEA based on Scyl1 (Mmu)

Further genes annotated to more specific terms (128):
- Afg3l2 (AFG3 like matrix AAA peptidase subunit 2)
- AlaRS (Alanyl-tRNA synthetase)
- AlaRS-m (Alanyl-tRNA synthetase, mitochondrial)
- Aptx (aprataxin)
- Asator (asator)
- Atg6 (Autophagy-related 6)
- Atg7 (Autophagy-related 7)
- ATP8A (ATPase 8A)
- Atx-1 (Ataxin 1)
- Atx2 (Ataxin-2)
- Atxn7 (Ataxin 7)
- Axs (Abnormal X segregation)
- b6 (b6)
- beta-Spec (beta Spectrin)
- betaTub56D (beta-Tubulin at 56D)
- betaTub60D (beta-Tubulin at 60D)
- betaTub85D (beta-Tubulin at 85D)
- betaTub97EF (beta-Tubulin at 97EF)
- Brf (Brf RNA polymerase III subunit)
- Ca-alpha1T (Ca[2+]-channel protein alpha[[1]] subunit T)
- Ca-beta (Ca2+-channel-protein-beta-subunit)
- CAH16 (Carbonic anhydrase 16)
- CAH5 (Carbonic anhydrase 5)
- CAH6 (Carbonic anhydrase 6)
- CAH7 (Carbonic anhydrase 7)
- CAH8 (Carbonic anhydrase 8)
- CAH9 (Carbonic anhydrase 9)
- Camta (Calmodulin-binding transcription activator)
- Capr (Caprin)
- CG10026 (uncharacterized protein)
- CG11593 (uncharacterized protein)
- CG3662 (uncharacterized protein)
- CG41099 (uncharacterized protein)
- CG4975 (uncharacterized protein)
- CG7394 (uncharacterized protein)
- CG7741 (uncharacterized protein)
- CG8728 (uncharacterized protein)
- Coa7 (Cytochrome c oxidase assembly factor 7)
- cocoon (cocoon)
- Coq4 (Coenzyme Q4)
- Coq8 (Coenzyme Q8)
- Dab (Disabled)
- Eaat1 (Excitatory amino acid transporter 1)
- eEF2 (eukaryotic translation elongation factor 2)
- elm (ethanol sensitive with low memory)
- Elo68alpha (Elongase 68alpha)
- Elo68beta (Elongase 68beta)
- fh (frataxin)
- Fmr1 (Fragile X messenger ribonucleoprotein 1)
- fuss (fussel)
- Gdap2 (Gdap2)
- Gfat1 (Glutamine:fructose-6-phosphate aminotransferase 1)
- Gfat2 (Glutamine:fructose-6-phosphate aminotransferase 2)
- Girdin (girdin)
- gkt (glaikit)
- Gnf1 (Germ line transcription factor 1)
- Gug (Grunge)
- HDAC4 (Histone deacetylase 4)
- HGTX (HGTX)
- Hsc70-4 (Heat shock protein 70 cognate 4)
- inaC (inactivation no afterpotential C)
- Ir25a (Ionotropic receptor 25a)
- Ir8a (Ionotropic receptor 8a)
- Itpr (Inositol 1,4,5,-trisphosphate receptor)
- kug (kugelei)
- L2HGDH (L-2-hydroxyglutarate dehydrogenase)
- LpR1 (Lipophorin receptor 1)
- LpR2 (Lipophorin receptor 2)
- lt (light)
- LysRS (Lysyl-tRNA synthetase)
- mei-41 (meiotic 41)
- MetRS-m (Methionyl-tRNA synthetase, mitochondrial)
- mre11 (meiotic recombination 11)
- Msp300 (Muscle-specific protein 300 kDa)
- mst (misato)
- mt:ATPase6 (mitochondrial ATPase subunit 6)
- mt:ND1 (mitochondrial NADH-ubiquinone oxidoreductase chain 1)
- mtDNA-helicase (mitochondrial DNA helicase)
- MTPAP (mitochondrial poly(A) polymerase)
- Nep1 (Neprilysin 1)
- Nep2 (Neprilysin 2)
- Nep4 (Neprilysin 4)
- Nop56 (Nop56)
- p53 (p53)
- para (paralytic)
- PCNA (Proliferating cell nuclear antigen)
- PCNA2 (Proliferating cell nuclear antigen 2)
- Pkc53E (Protein C kinase 53E)
- Pld3 (Phospholipase D family member 3)
- ple (pale)
- PMCA (plasma membrane calcium ATPase)
- PNKP (Polynucleotide kinase 3'-phosphatase)
- PNPase (Polynucleotide phosphorylase)
- PolG1 (DNA polymerase gamma subunit 1)
- Polr3B (RNA polymerase III subunit B)
- Prx3 (Peroxiredoxin 3)
- pum (pumilio)
- Rab3 (Rab3)
- rempA (reduced mechanoreceptor potential A)
- Rubicon (rubicon)
- Setx (Senataxin)
- Sh (Shaker)
- Shal (Shaker cognate l)
- Shaw (Shaker cognate w)
- Sil1 (Sil1 nucleotide exchange factor)
- snz (snazarus)
- STUB1 (STIP1 homology and U-box containing protein 1)
- sws (swiss cheese)
- Syb (Synaptobrevin)
- Syt14 (Synaptotagmin 14)
- Tbp (TATA binding protein)
- TBPH (TAR DNA-binding protein-43 homolog)
- tefu (telomere fusion)
- Tg (Transglutaminase)
- THG (tRNA-histidine guanylyltransferase)
- Top1 (Topoisomerase 1)
- tws (twins)
- Uba5 (Ubiquitin-like activating enzyme 5)
- Ufm1 (Ubiquitin-fold modifier 1)
- unc-104 (uncoordinated-104)
- Vmat (Vesicular monoamine transporter)
- Vps11 (Vacuolar protein sorting 11)
- Vps13 (Vacuolar protein sorting 13)
- Vps13D (Vacuolar protein sorting 13D)
- Wdr81 (WD repeat domain 81)
- Wwox (WW domain containing oxidoreductase)
- XRCC1 (XRCC1)
- zfh2 (Zn finger homeodomain 2)

Identifier: DOID:0050951
Synonyms: hereditary ataxias
Parent terms: is a neurodegenerative disease; is a Ataxia
Child terms with annotated genes: cerebellar ataxia (121); spastic ataxia (9); X-linked hereditary ataxia (2); episodic ataxia (5)
